GO term: negative regulation of cardiac muscle cell differentiation
Species: Sus scrofa
Database: Gene Ontology annotations
Description: Any process that stops, prevents or reduces the frequency, rate or extent of cardiac muscle cell differentiation.
Identifier: GO:2000726
Synonyms: negative regulation of cardiomyocyte differentiation
Parent terms: is a negative regulation of striated muscle cell differentiation; is a negative regulation of cardiocyte differentiation; is a regulation of cardiac muscle cell differentiation
Regulates: negatively regulates cardiac muscle cell differentiation
Child terms with annotated genes: negative regulation of cardiac myofibril assembly (1)
Aspect: biological process
Evidence codes: IEA electronic annotation

Genes annotated directly: involved in, IEA (5):
BMP2, DLL1, FZD7, DKK1, SOX6

Further genes annotated to more specific terms (1):
- SMAD4 (SMAD family member 4)
